MP_ABNORMAL_MYOBLAST_DIFFERENTIATION
Mus musculus, MSigDB 2026.2.Mm, Mammalian Phenotype Ontology

anomaly in the process in which a relatively unspecialized cell acquires specialized features of a myoblast, a mononucleate cell type that, by fusion with other myoblasts, gives rise to the myotubes that eventually develop into striated muscle fibers

Exact source: MP:0011808

Members (9):
- Dll1 (delta like canonical Notch ligand 1)
- Myog (myogenin)
- Sox15 (SRY (sex determining region Y)-box 15)
- Dusp1 (dual specificity phosphatase 1)
- Kmt2a (lysine (K)-specific methyltransferase 2A)
- Mymk (myomaker, myoblast fusion factor)
- Prmt7 (protein arginine N-methyltransferase 7)
- Mapk14 (mitogen-activated protein kinase 14)
- Tmem182 (transmembrane protein 182)
